SLC38A10 (Homo sapiens): relations recorded in MSigDB transcription factor motif sets

SLC38A10 has its expression controlled by ELK1; GABPA; GABPB2.